Organism: Homo sapiens
Source: Rat Genome Database disease ontology annotations
Evidence codes: IAGP association of genotype and phenotype

Genes annotated directly (1):
- CALM1 (calmodulin 1): IAGP from OMIM; IAGP from ClinVar PMID:17576681; IAGP from ClinVar PMID:23040497; 4 more

Disease: long QT syndrome 14
A long QT syndrome that has material basis in dominant inheritance of mutation in the CALM1 gene on chromosome 14q32.11.
Identifier: DOID:0110655
Synonyms: LQT14
Parent terms: is a autosomal dominant disease; is a long QT syndrome
